Organism: Aspergillus nidulans FGSC A4
Source: Gene Ontology annotations
Aspect: molecular function
Evidence codes: IBA biological aspect of ancestor

Genes annotated directly (1):
- ANIA_01498 (putative bis(5'-nucleosyl)-tetraphosphatase): enables, IBA

GO term: sulfate adenylyltransferase (ADP) activity
Catalysis of the reaction: ADP + H+ + sulfate = 5'-adenylyl sulfate + phosphate.
Identifier: GO:0004780
Synonyms: ADP:sulfate adenylyltransferase activity; sulphate adenylyltransferase (ADP) activity
Parent terms: is a sulfate adenylyltransferase activity
